GO0006563 l serine metabolic process
Mus musculus, miEAA, miRWalk GO mature

microRNAs (3):
mmu-miR-124-3p, mmu-miR-140-5p, mmu-miR-30e-5p
